Decreased QRS voltage
Homo sapiens, Human Phenotype Ontology gene annotations

Reduced amplitude (height) of the QRS complex of the electrocardiogram (EKG), defined as amplitudes of all the QRS complexes in the limb leads are less than 5 mm or amplitudes of all the QRS complexes in the precordial leads less than 10 mm.

Identifier: HP:0025077
Parent terms: is a Abnormal QRS voltage

Genes with this phenotype in their diseases (2):
- SAA1 (serum amyloid A1): AA amyloidosis (ORPHA:85445, occasional)
- TFR2 (transferrin receptor 2): TFR2-related hemochromatosis (ORPHA:225123, occasional)
